Organism: Homo sapiens
Source: Harmonizome dataset GeneRIF Biological Term Annotations
Set type: biological term
Association: gene-biological term associations from literature-supported statements describing functions of genes
Measurement: association by literature curation

Genes (2):
FOXP3, TERT

Gene list: tst
thiosulfate sulfurtransferase (rhodanese). This is one of two neighboring genes encoding similar proteins that each contain two rhodanese domains. The encoded protein is localized to the mitochondria and catalyzes the conversion of thiosulfate and cyanide to thiocyanate and sulfite. In addition, the protein interacts with 5S ribosomal RNA and facilitates its import into the mitochondria. Alternative splicing results in multiple transcript variants. [provided by RefSeq, Jul 2012] (NCBI Entrez Gene Database, 7263)
